Organism: Canis lupus familiaris
Source: Gene Ontology annotations
Aspect: biological process
Evidence codes: IEA electronic annotation

Genes annotated directly (1):
- CLIP3 (CAP-Gly domain containing linker protein 3): involved in, IEA

Further genes annotated to more specific terms (37):
ANK3, ANKLE2, BANF1, CAV1, CAV2, CAV3, CHMP1A, CHMP2A, CHMP2B, CHMP3, CHMP4A, CHMP4B, CHMP4C, CHMP5, CHMP7, DMKN, HDAC3, ILK, IQGAP1, LEMD2, LEMD3, LOC119865231, LRCH4, LRP4, MAFB,
NLGN1, NLGN2, NSFL1C, PACSIN2, REEP3, SPAST, STX2, STX4, TLCD1, TLCD2, UBXN2B, UGCG

GO term: membrane biogenesis
A cellular process that results in the biosynthesis of constituent macromolecules, assembly, and arrangement of constituent parts of a membrane.
Identifier: GO:0044091
Parent terms: is a cellular component biogenesis
Child terms with annotated genes: membrane assembly (37)
